positive regulation of proteolysis involved in protein catabolic process (GO:1903052)
Homo sapiens, miEAA, GO Annotations indirect mature

microRNAs (18):
- hsa-miR-1-3p
- hsa-miR-1236-3p
- hsa-miR-128-3p
- hsa-miR-1302
- hsa-miR-191-5p
- hsa-miR-199a-5p
- hsa-miR-216a-3p
- hsa-miR-30c-5p
- hsa-miR-324-3p
- hsa-miR-3681-3p
- hsa-miR-375-3p
- hsa-miR-4298
- hsa-miR-4648
- hsa-miR-4735-5p
- hsa-miR-4795-5p
- hsa-miR-615-3p
- hsa-miR-6733-3p
- hsa-miR-98-5p
